# FRK (fyn related Src family tyrosine kinase)

Organism: Homo sapiens
Source: KEA3, PhosD.All library
Content: substrates predicted by PhosD

Predicted substrates (117):
ABL1, ACTN1, AIRE, ALYREF, BCAR3, BLK, BLNK, BMI1, BTK, CAPN1, CAPNS1, CASP8, CBL, CBLB, CFTR, CRK, CRKL, CSK, EEA1, ELAVL1, EWSR1, FGR, FHL1, FRK, FYN,
G3BP2, GPN1, GRAP2, GRB2, HCK, HMG20B, HNRNPL, ING3, INPP5D, INPPL1, IRF8, ITK, ITSN1, ITSN2, LATS1, LCK, LCP2, LEF1, LIMS1, LYN, MAP3K1, MATR3, MCRS1, NCK1, NCK2,
NFKB1, NFKB2, NSD2, NTPCR, PABPC1, PHF21A, PIK3R1, PIK3R2, PLCG1, PPARGC1A, PSMC5, PTEN, PTPN11, PTPN6, PXN, RBM48, RBM8A, RFC4, RFC5, RNF2, RUVBL1, RUVBL2, SF3B4, SH2B2, SH3BP2,
SHC1, SLA, SLA2, SMAD3, SMARCAD1, SOX2, SPTA1, SPTAN1, SRC, SRI, STAP1, STAP2, STAT5A, STAT5B, STUB1, SYK, TAB2, TARDBP, THOC1, TNFRSF10A, TNFRSF10B, TNFRSF1A, TNS4, TRAF2, TRAF4,
TRAF6, TRIM21, TRIM28, TRIM8, TYK2, UBASH3A, UBASH3B, UHRF2, USP13, USP39, USP49, VAV1, VAV2, VCP, XIAP, YES1, ZAP70
